Organism: Homo sapiens
Source: DSigDB
Evidence: PubChem bioassay activity

Targets (1):
- CYP3A4 (cytochrome P450 family 3 subfamily A member 4): Potency 5.0119 uM

Compound: sildenafil
